Organism: Mus musculus
Source: miEAA, GO Annotations indirect mature

microRNAs (2):
mmu-miR-425-5p mmu-miR-223-3p

microRNA set: clathrin coat disassembly (GO:0072318)
